# regulation of viral life cycle

Organism: Homo sapiens
Source: Harmonizome dataset GO Biological Process Annotations 2025
Set type: biological process
Association: gene-biological process associations from curated gene annotations
Measurement: association by literature curation

Genes (17):
- TYRO3 (TYRO3 protein tyrosine kinase)
- PPIA (peptidylprolyl isomerase A)
- TRIM62 (tripartite motif containing 62)
- KPNA6 (karyopherin subunit alpha 6)
- CD209 (CD209 molecule)
- CSNK2B (casein kinase 2 beta)
- CLEC4G (C-type lectin domain family 4 member G)
- TRIM38 (tripartite motif containing 38)
- KPNA2 (karyopherin subunit alpha 2)
- ARK2N (arkadia (RNF111) N-terminal like PKA signaling regulator 2N)
- LAMP3 (lysosome associated membrane protein 3)
- TRIM5 (tripartite motif containing 5)
- IL32 (interleukin 32)
- AXL (AXL receptor tyrosine kinase)
- HS3ST5 (heparan sulfate-glucosamine 3-sulfotransferase 5)
- NECTIN2 (nectin cell adhesion molecule 2)
- TRIM25 (tripartite motif containing 25)

Link: http://amigo.geneontology.org/amigo/term/GO:1903900
